GO term: hemoglobin complex
Species: Gallus gallus
Database: Gene Ontology annotations
Description: An iron-containing, oxygen carrying complex. In vertebrates it is made up of two pairs of associated globin polypeptide chains, each chain carrying a noncovalently bound heme prosthetic group.
Identifier: GO:0005833
Synonyms: haemoglobin complex
Parent terms: is a protein-containing complex; part of cytosol
Aspect: cellular component
Evidence codes: IBA biological aspect of ancestor; IEA electronic annotation

Genes annotated directly: part of, IEA; IBA (7):
HBA1, HBE1, HBZ, HBB, HBAD, HBBR, HBE
